monocyte chemoattractant protein 1 (66-77)
Homo sapiens, Harmonizome dataset GAD Gene-Disease Associations

disease cluster belonging to disease group immune (Genetic Association Database)

Set type: disease
Association: gene-disease associations curated from genetic association studies
Measurement: genetic association by data aggregation from genome-wide association and other genetic association studies

Genes (55):
AFAP1, APBB1IP, ARHGAP8, ATP4B, BMERB1, CCR3, CDHR3, COL19A1, COL23A1, COL4A1, COL4A3, CXCR6, DDX20, DHRS12, DNM3, DRC8, DRGX, ERBB4, EYA2, FAM135B, FER, FYCO1, GLIPR1, ING3, INKA2,
ITGB8, KIN, KRR1, LDLRAD3, LEMD3, LNPK, LUZP2, LVRN, MAN2A1, MGAT1, MS4A14, NRXN3, PBX1, PLXDC2, PODXL, PRKAG2, PRR5-ARHGAP8, PTPRD, RYR3, SGCZ, SMAD7, SORL1, SRPK2, SYT14, TFDP1,
TMC1, TMTC1, UBASH3B, WWC1, ZFAT
